Organism: Mus musculus (genes given as human orthologs)
Source: Harmonizome dataset WikiPathways Pathways 2014
Set type: pathway

Genes (172):
CBL, TNIP1, CBLB, EPS15L1, SMAD2, PTPN11, APPL1, RFXANK, FOS, AKT1, ATF1, CEBPA, KRAS, SMAD3, PRKCI, RPS6KA3, ELF3, SH3BGRL, PTK2B, SH3KBP1, DOK2, SOS2, MAP2K5, SPRY2, REPS2,
STAT1, SP1, PITPNA, RALBP1, MAPK1, FOXO1, HIP1, AP2A1, HTT, PLD2, RASA1, EEF1A1, SHC1, GRB10, SIN3A, RAC1, KRT8, ERRFI1, RPS6KA1, PTPRR, CAMK2A, STAT5B, CSK, SH3GL3, PIK3CG,
MAP2K1, PLCG2, TNK2, MAPK8, CREB1, MAPK14, MCF2, RIPK1, MTA2, KRT18, USP6NL, MAP3K4, MAP2K3, RBBP7, MAPK7, EGF, HAT1, PTPN5, JUN, STAT3, PTPN12, GAB1, ITCH, PEBP1, MAP3K2,
PIK3C2B, CBLC, PLSCR1, PRKAR1A, ELK1, NDUFA13, BCAR1, SH2D3C, CAV2, PRKCB, VAV2, NRAS, SH3GL2, JUND, RALB, HDAC1, CTNND1, SOS1, PIK3CD, CAV1, KLF11, ABI1, RGS16, HRAS, REPS1,
CRK, MAP3K3, GRB2, PRKD1, RAF1, STAT2, RPS6KA2, EGFR, JAK2, GAB2, STAT5A, STXBP1, VAV3, SHOC2, MAP3K1, CRKL, NCK2, SNRPD2, INPPL1, DNM1, MYC, PXN, CEACAM1, CASP9, KRT7,
GIT1, PRKCZ, SOCS1, ASAP1, PKN2, RAB5A, RPS6KA5, PIK3R3, GJA1, APPL2, PTK6, VAV1, SNCA, ZPR1, NCK1, MAPK3, PIK3R1, PTPN6, PRKCA, ARAF, DUSP1, EPS15, RALGDS, MAP2K7, TGIF1,
YWHAB, EPN1, JAK1, WNK1, MAP3K14, PLEC, PIK3CB, PAK1, MAP2K2, GRB7, PIK3R2, ARF4, SRC, SOCS3, ELK4, PLCG1, GRB14, EPS8, PLD1, CEBPB, PIK3CA, KRT17

Set: EGFR1 Signaling Pathway(Mus musculus)
Link: http://www.wikipathways.org/instance/WP572_r82883
